# Spectrin-associated autosomal recessive cerebellar ataxia

Organism: Homo sapiens
Source: Orphanet rare diseases and associated genes

Spectrin-associated autosomal recessive cerebellar ataxia is a rare, genetic neurological disease, due to SPTBN2 mutations, characterized by global development delay in infancy, followed by childhood-onset gait ataxia with limb dysmetria and dysdiadochokinesia, mild to severe intellectual disability, development of cerebellar atrophy, and abnormal eye movements (including a convergent squint, hypometric saccades, jerky pursuit movements and incomplete range of movement).

Associated genes (1):
- SPTBN2 (spectrin beta, non-erythrocytic 2): disease-causing germline mutation(s) (loss of function), PMID:23236289

Identifier: ORPHA:352403
Parent terms: is a Autosomal recessive cerebellar ataxia; is a Rare syndromic intellectual disability without multiple congenital anomalies/dysmorphic syndrome
